Highly expressed in Nasal epithelial cell
Mus musculus, miEAA, Cellular miRNAome Highly expressed mature

microRNAs (12):
mmu-let-7c-5p, mmu-let-7f-5p, mmu-miR-141-3p, mmu-miR-181a-5p, mmu-miR-182-5p, mmu-miR-191-5p, mmu-miR-205-5p, mmu-miR-21a-5p, mmu-miR-22-3p, mmu-miR-26a-5p, mmu-miR-27a-3p, mmu-miR-30a-5p
